Organism: Mus musculus
Source: miEAA, GO Annotations indirect mature

microRNAs (3):
- mmu-miR-139-5p
- mmu-miR-187-3p
- mmu-miR-541-5p

microRNA set: ribonuclease H2 complex (GO:0032299)
